Organism: Mus musculus
Source: singleCellBase
Tissue: Placentas

Markers, PMID 30402542 (1):
ERVFRD-1

Cell type: Syncytiotrophoblasts cells, Placentas
Papers: A single-cell survey of the Human first-trimester placenta and decidua
